Norovirus Hu/GII-4/CGMH12/2007/TW major viral capsid protein (gene: VP1)
Homo sapiens, Enrichr library Virus-Host PPI P-HIPSTer 2020

Set type: human proteins that interact, or are predicted to interact, with a virus or viral protein
Resource: http://phipster.org/

Genes (55):
- AP2A1 (adaptor related protein complex 2 subunit alpha 1)
- APP (amyloid beta precursor protein)
- ARHGEF4 (Rho guanine nucleotide exchange factor 4)
- ATM (ATM serine/threonine kinase)
- B2M (beta-2-microglobulin)
- BRCA1 (BRCA1 DNA repair associated)
- CD8A (CD8 subunit alpha)
- CDK2 (cyclin dependent kinase 2)
- CSNK2A1 (casein kinase 2 alpha 1)
- CTNNB1 (catenin beta 1)
- EGFR (epidermal growth factor receptor)
- ENO1 (enolase 1)
- EP300 (EP300 lysine acetyltransferase)
- ERBB2 (erb-b2 receptor tyrosine kinase 2)
- ERBB3 (erb-b2 receptor tyrosine kinase 3)
- EZR (ezrin)
- FN1 (fibronectin 1)
- GRB2 (growth factor receptor bound protein 2)
- GRK2 (G protein-coupled receptor kinase 2)
- HLA-A (major histocompatibility complex, class I, A)
- HSPA5 (heat shock protein family A (Hsp70) member 5)
- ITGA4 (integrin subunit alpha 4)
- KIR3DS1 (killer cell immunoglobulin like receptor, three Ig domains and short cytoplasmic tail 1)
- LGALS1 (galectin 1)
- LILRB1 (leukocyte immunoglobulin like receptor B1)
- LILRB2 (leukocyte immunoglobulin like receptor B2)
- MSN (moesin)
- NFKB1 (nuclear factor kappa B subunit 1)
- NPM1 (nucleophosmin 1)
- PIK3R1 (phosphoinositide-3-kinase regulatory subunit 1)
- PSMB6 (proteasome 20S subunit beta 6)
- PSMB9 (proteasome 20S subunit beta 9)
- RELA (RELA proto-oncogene, NF-kB subunit)
- SFN (stratifin)
- SQSTM1 (sequestosome 1)
- SRC (SRC proto-oncogene, non-receptor tyrosine kinase)
- STAT1 (signal transducer and activator of transcription 1)
- STAT3 (signal transducer and activator of transcription 3)
- SUMO1 (small ubiquitin like modifier 1)
- SUMO2 (small ubiquitin like modifier 2)
- TARS1 (threonyl-tRNA synthetase 1)
- TERF1 (telomeric repeat binding factor 1)
- TERF2 (telomeric repeat binding factor 2)
- THBS1 (thrombospondin 1)
- TRIB3 (tribbles pseudokinase 3)
- TRIM21 (tripartite motif containing 21)
- UBC (ubiquitin C)
- UBD (ubiquitin like modifier D)
- VCAM1 (vascular cell adhesion molecule 1)
- YWHAB (tyrosine 3-monooxygenase/tryptophan 5-monooxygenase activation protein beta)
- YWHAE (tyrosine 3-monooxygenase/tryptophan 5-monooxygenase activation protein epsilon)
- YWHAG (tyrosine 3-monooxygenase/tryptophan 5-monooxygenase activation protein gamma)
- YWHAH (tyrosine 3-monooxygenase/tryptophan 5-monooxygenase activation protein eta)
- YWHAQ (tyrosine 3-monooxygenase/tryptophan 5-monooxygenase activation protein theta)
- YWHAZ (tyrosine 3-monooxygenase/tryptophan 5-monooxygenase activation protein zeta)
